iModulon: PAL Amp iModulon
Species: Escherichia coli K-12 MG1655
Database: iModulonDB, dataset precise1k
Function: Unknown
Category: Uncharacterized
Method: independent component analysis of an RNA expression compendium
Expression variance explained: 0.10%

Member genes:
- galM (b0756): galactose-1-epimerase [Carbohydrate transport and metabolism]
- galK (b0757): galactokinase [Nucleotide transport and metabolism]
- galT (b0758): galactose-1-phosphate uridylyltransferase [Energy production and conversion]
- galE (b0759): UDP-glucose 4-epimerase [Cell wall/membrane/envelope biogenesis]
- yfjJ (b2626): CP4-57 prophage; protein YfjJ [Function unknown]
- galR (b2837): DNA-binding transcriptional dual regulator GalR [Transcription]
- galP (b2943): galactose:H(+) symporter [Amino acid transport and metabolism]
- yhjY (b3548): conserved protein YhjY [Cell motility]
- tag (b3549): 3-methyl-adenine DNA glycosylase I, constitutive [Replication, recombination and repair]
- yiaC (b3550): putative acyltransferase with acyl-CoA N-acyltransferase domain [Transcription]
- bisC (b3551): biotin sulfoxide reductase [Energy production and conversion]
- yiaD (b3552): PF13488 family lipoprotein YiaD [Cell wall/membrane/envelope biogenesis]
- ghrB (b3553): glyoxylate reductase [Energy production and conversion]
- yiaF (b3554): DUF3053 domain-containing protein YiaF [Function unknown]
- yiaG (b3555): putative DNA-binding transcriptional regulator YiaG [Transcription]
- cspA (b3556): cold shock protein CspA [Transcription]
- insJ (b3557): insertion element IS150 protein InsA [Replication, recombination and repair]
- glyS (b3559): glycine--tRNA ligase subunit beta [Translation, ribosomal structure and biogenesis]
- glyQ (b3560): glycine--tRNA ligase subunit alpha [Translation, ribosomal structure and biogenesis]
- wecH (b3561): O-acetyltransferase WecH [Function unknown]
- bax (b3570): putative glycoside hydrolase Bax [Function unknown]
- avtA (b3572): valine--pyruvate aminotransferase [Amino acid transport and metabolism]
- plaR (b3574): DNA-binding transcriptional repressor YiaJ [Transcription]
- yiaT (b3584): outer membrane protein YiaT [Cell wall/membrane/envelope biogenesis]
- yiaU (b3585): putative LysR-type DNA-binding transcriptional regulator YiaU [Transcription]
- yiaW (b3587): DUF3302 domain-containing protein YiaW
- aldB (b3588): aldehyde dehydrogenase B [Energy production and conversion]
- selB (b3590): selenocysteyl-tRNA-specific translation elongation factor [Translation, ribosomal structure and biogenesis]
- selA (b3591): selenocysteine synthase [Translation, ribosomal structure and biogenesis]
- yibF (b3592): glutathione transferase-like protein YibF [Post-translational modification, protein turnover,and chaperones]
- yibJ (b3595): putative RHS domain-containing protein YibJ [Cell wall/membrane/envelope biogenesis]
- yibG (b3596): tetratricopeptide-like domain-containing protein YibG [Function unknown]
- yibL (b3602): DUF2810 domain-containing protein YibL [Function unknown]
- trmL (b3606): tRNA (cytidine/uridine-2'-O)-ribose methyltransferase [Translation, ribosomal structure and biogenesis]
- cysE (b3607): serine acetyltransferase [Amino acid transport and metabolism]
- gpsA (b3608): glycerol-3-phosphate dehydrogenase [Lipid transport and metabolism]
- secB (b3609): SecB chaperone [Intracellular trafficking, secretion, and vesicular transport]
- grxC (b3610): glutaredoxin 3 [Post-translational modification, protein turnover,and chaperones]
- yibN (b3611): putative sulfurtransferase YibN [Inorganic ion transport and metabolism]
- gpmM (b3612): 2,3-bisphosphoglycerate-independent phosphoglycerate mutase [Nucleotide transport and metabolism]
- envC (b3613): murein hydrolase activator EnvC [Cell cycle control, cell division, chromosome partitioning]
- yibQ (b3614): divergent polysaccharide deacetylase domain-containing protein YibQ [Function unknown]
- waaH (b3615): UDP-glucuronate:LPS(HepIII) glycosyltransferase [Function unknown]
- tdh (b3616): threonine dehydrogenase [Amino acid transport and metabolism]
- kbl (b3617): 2-amino-3-ketobutyrate CoA ligase [Coenzyme transport and metabolism]
- htrL (b3618): protein HtrL [Function unknown]
- rfaD (b3619): ADP-L-glycero-D-mannoheptose 6-epimerase [Nucleotide transport and metabolism]
- waaF (b3620): ADP-heptose--LPS heptosyltransferase 2 [Cell wall/membrane/envelope biogenesis]
- waaC (b3621): ADP-heptose:LPS heptosyltransferase 1 [Cell wall/membrane/envelope biogenesis]
- waaU (b3623): putative ADP-heptose:LPS heptosyltransferase 4 [Cell wall/membrane/envelope biogenesis]
- waaZ (b3624): lipopolysaccharide core biosynthesis protein WaaZ [Translation, ribosomal structure and biogenesis]
- waaY (b3625): lipopolysaccharide core heptose (II) kinase [Signal transduction mechanisms]
- waaJ (b3626): UDP-glucose:(glucosyl)LPS alpha-1,2-glucosyltransferase [Cell wall/membrane/envelope biogenesis]
- waaO (b3627): UDP-D-glucose:(glucosyl)LPS alpha-1,3-glucosyltransferase [Cell wall/membrane/envelope biogenesis]
- waaB (b3628): UDP-D-galactose:(glucosyl)lipopolysaccharide-1,6-D-galactosyltransferase [Cell wall/membrane/envelope biogenesis]
- waaS (b3629): lipopolysaccharide core biosynthesis protein [Cell wall/membrane/envelope biogenesis]
- waaP (b3630): lipopolysaccharide core heptose (I) kinase [Nucleotide transport and metabolism]
- waaG (b3631): lipopolysaccharide glucosyltransferase I [Cell wall/membrane/envelope biogenesis]
- waaQ (b3632): lipopolysaccharide core heptosyltransferase 3 [Cell wall/membrane/envelope biogenesis]
- waaA (b3633): KDO transferase [Cell wall/membrane/envelope biogenesis]
- coaD (b3634): pantetheine-phosphate adenylyltransferase [Nucleotide transport and metabolism]
- mutM (b3635): DNA-formamidopyrimidine glycosylase [Replication, recombination and repair]
- yicR (b3638): RadC-like JAB domain-containing protein YicR [Amino acid transport and metabolism]
- dfp (b3639): fused 4'-phosphopantothenoylcysteine decarboxylase and phosphopantothenoylcysteine synthetase [Nucleotide transport and metabolism]
- dut (b3640): deoxyuridine triphosphatase [Nucleotide transport and metabolism]
- slmA (b3641): nucleoid occlusion factor SlmA [Transcription]
- rph (b3643): truncated RNase PH [Translation, ribosomal structure and biogenesis]
- yicC (b3644): UPF0701 family protein YicC [Function unknown]
- dinD (b3645): DNA damage-inducible protein D [Function unknown]
- yicG (b3646): conserved inner membrane protein YicG [Function unknown]
- ligB (b3647): DNA ligase B [Replication, recombination and repair]
- gmk (b3648): guanylate kinase [Nucleotide transport and metabolism]
- rpoZ (b3649): RNA polymerase subunit omega [Transcription]
- spoT (b3650): bifunctional (p)ppGpp synthase/hydrolase SpoT [Nucleotide transport and metabolism]
- trmH (b3651): tRNA (Gm18) 2'-O-methyltransferase [Translation, ribosomal structure and biogenesis]
- recG (b3652): ATP-dependent DNA helicase RecG [Replication, recombination and repair]
- gltS (b3653): glutamate:sodium symporter [Inorganic ion transport and metabolism]
- yicH (b3655): AsmA famly protein YicH [Cell wall/membrane/envelope biogenesis]
- yicL (b3660): putative inner membrane protein [Amino acid transport and metabolism]
- nlpA (b3661): lipoprotein-28 [Cell wall/membrane/envelope biogenesis]
- nepI (b3662): purine ribonucleoside exporter [Amino acid transport and metabolism]
- yicN (b3663): conserved protein YicN [Function unknown]
- adeQ (b3664): adenine transporter [Function unknown]
- ysaB (b4553): putative lipoprotein YsaB [Function unknown]
- yibT (b4554): protein YibT [Function unknown]
- yicS (b4555): uncharacterized protein YicS
- yibV (b4615): PF15596 family protein YibV [Function unknown]
- yibS (b4650): pseudo
